IMP biosynthetic process (GO:0006188)
Homo sapiens, miEAA, GO Annotations indirect mature

microRNAs (34):
hsa-let-7a-5p hsa-let-7e-5p hsa-miR-10a-5p hsa-miR-16-5p hsa-miR-24-3p hsa-miR-3143 hsa-miR-3151-5p hsa-miR-335-5p hsa-miR-4265 hsa-miR-4296 hsa-miR-4322 hsa-miR-4447 hsa-miR-4472 hsa-miR-484 hsa-miR-491-5p hsa-miR-543 hsa-miR-548ac hsa-miR-548ae-3p hsa-miR-548ah-3p hsa-miR-548aj-3p hsa-miR-548am-3p hsa-miR-548aq-3p hsa-miR-548bb-3p hsa-miR-548d-3p hsa-miR-548h-3p
hsa-miR-548j-3p hsa-miR-548x-3p hsa-miR-548z hsa-miR-6742-5p hsa-miR-6759-5p hsa-miR-6796-5p hsa-miR-7975 hsa-miR-8485 hsa-miR-939-5p
